Leydig cell hypoplasia due to partial LH resistance
Homo sapiens, Orphanet rare diseases and associated genes

Identifier: ORPHA:96266
Parent terms: is a Leydig cell hypoplasia

Associated genes (1):
- LHCGR (luteinizing hormone/choriogonadotropin receptor): disease-causing germline mutation(s) (loss of function)
